Organism: Rattus norvegicus
Source: Alliance of Genome Resources disease annotations
Evidence codes: IEA electronic annotation

Associated genes (1):
- Tnnc2 (troponin C2, fast skeletal type): implicated via orthology, IEA based on TNNC2 (Hsa)

Disease: congenital myopathy 15
A congenital myopathy that is characterized by symptom onset soon after birth and that has material basis in heterozygous mutation in the TNNC2 gene on chromosome 20q13. Affected infants are hypotonic and have severe respiratory insufficiency and feeding problems, sometimes requiring mechanical ventilation or tube feeding.
Identifier: DOID:0081347
Synonyms: CMYO15; CMYP15; MYONRI; MYOPATHY, CONGENITAL, WITH NEONATAL RESPIRATORY INSUFFICIENCY
Parent terms: is a autosomal dominant disease; is a congenital myopathy; is a neonatal respiratory failure
